Organism: Homo sapiens
Source: Enrichr library Rare Diseases AutoRIF Gene Lists
Set type: genes associated with a disease
Resource: https://amp.pharm.mssm.edu/geneshot/

Genes (122):
PINK1, SLC6A3, C9orf72, TRH, CIT, POMC, CHAT, ANG, RPE, FOS, COQ2, MSC, PVR, C5, NOS2, CDK5, GPI, MAP2, TPPP, SOD1, CYP2D6, FAS, MAL, HP, SMN1,
TANK, GFAP, TST, HDAC6, ERG, AVP, F2, DBP, CA1, UBC, CTSD, BSN, ARC, PTEN, GDNF, TBP, TSEN54, MAPT, MARCO, SNCA, GSS, ECD, PRNP, PLP1, NMS,
CIC, KY, UCHL1, NGF, FMR1, CA2, MTOR, CASP3, TRIM63, STRADA, CRP, POLG, BCR, GAA, TLR4, MTR, PARK7, APOE, HPR, TG, C2, SNCAIP, MPG, APP, GAN,
PALM, MBP, OLAH, AIF1, CD68, REN, PPP1R1B, PRKN, POLE, C3, EXOSC3, TNF, SMN2, BDNF, BAD, CBLIF, MAF, ADRA2A, STS, RAN, BAX, SUMO1, ATXN2, SQSTM1, TERT,
RARS2, NUCLEOLIN, TMEM106B, GBA1, ACE, TLE5, DBH, GRN, ABR, FUS, RHO, CBS, GHRH, ADRA1B, OPA1, ADRB2, SNCB, ATXN3, COIL, SCD, LRRK2, CD4

Set: Multiple system atrophy
